Organism: Homo sapiens
Source: Harmonizome dataset HPO Gene-Disease Associations
Set type: phenotype
Association: gene-phenotype associations by mapping disease genes to disease phenotypes
Measurement: association by data aggregation

Genes (8):
GLB1, GALNS, COMP, TNNT3, MYH3, TNNI2, ASXL1, TPM2

Set: ulnar deviation of the wrist
Link: http://compbio.charite.de/hpoweb/showterm?id=HP:0003049
